Transcription factor: MITF (melanocyte inducing transcription factor)
Species: Homo sapiens
Database: ChEA3, GTEx co-expression library
Content: the 300 genes whose expression follows the factor's most closely across GTEx samples

Co-expressed genes (300):
MAP3K20, SVIL, POPDC1, SLC2A4, AMOTL1, CSDE1, NFE2L1, FILIP1, NEXN, VEZF1, NFIC, FYCO1, KPNA4, CFL2, ZNF106, RERE, EPM2A, ASB2, RAB12, PRKAA2, CNBP, SYNC, PDLIM3, UBE3A, E2F6,
CUL4A, MEF2D, HSPB8, TMOD1, STRN3, UBR3, DDX19A, MAF1, FHL1, CLIP1, POPDC1-AS1, SETD7, SYNPO2, ABCC9, POLR3GL, DCAF6, PRKRA, PRKAB2, SGCA, CDC37L1, BCL2L13, RAD23A, CMYA5, GNPAT, CHCHD3,
UTP11, EYA4, USP13, IPO7, KPNA3, RAP2C-AS1, WBP4, ECPAS, HMGN3-AS1, DUSP3, PROB1, EGLN1, PTGES3L, WWP1, KLHL21, C22orf39, OBSCN, KPNA6, NIPSNAP2, CUL5, KIF13A, FHL3, DNAJB5, UBXN2A, JPH2,
LRRC2, RDH14, NXN, PYGO1, C1orf21, KPNA1, TRDN, ALPK3, RASA4, HOXA10, CCDC127, PAIP1, CAND2, ABCB7, ZYG11B, CTF1, MYO18B, DNAJB6, OPTN, DET1, NAA30, GYG1, PDLIM5, ARIH2, NSMCE2,
TRIM54, HECTD1, PFKM, ATE1, ACVR2B-AS1, POPDC3, TRIM52-AS1, PPTC7, COQ8A, SETD3, RASA4B, PRKAR2A, ANO5, IP6K3, CAPN7, HSPB6, ANO6, FYTTD1, PLAA, MYPN, PSMD7, PACSIN3, TTN, SMTNL2, TACC2,
USO1, ENO3, FBXO30, SH3BGR, HADHA, TIMM44, ADSL, KLHL41, SMAD4, HSF2, ASB8, SMYD1, MYOM1, DMD, MBNL1-AS1, PSMC1, ARID5B, FLII, ADCY9, PYGM, TXLNB, RRP15, TAF12-DT, KLHL30, CAP2,
CACNA2D1, TTF1, CKM, HDAC4, EHBP1L1, ASB12, PCGF6, AGL, TTC33, C19orf47, ZSCAN21, LRRC47, FBXO32, TRIM63, PLEKHF1, BRF2, SRL, TEAD1, GPD1L, SNORA31B, SSPN, RYR1, PDE4DIP, KLHL24, COX10,
PDZRN3, PGM1, RBM24, PHTF2, UNC45B, FOXJ2, TBC1D1, TMEM38B, VCL, SYPL2, COPS2, SLC25A12, PPP3CC, UBE2G1, PDE4D, EIF2B3, SLAIN2, MAST2, PLPP7, KLHL38, JPH1, WDR70, COQ7, NEDD4, NFU1,
FAM185A, NRAP, TAB2, TMEM233, LMOD3, PPP1CB, MYOM3, CEP68, KEAP1, ACTN2, RAPSN, PDCL3, TPM1, TBX15, UCP3, ZRANB1, PHKA1, FASTKD2, RPUSD4, DEPTOR, HJV, MACROD1, STYXL2, DIP2C, USP39,
DES, KIAA1143, CBLL1, RPL3L, STAC3, BTBD1, RPTOR, LARGE1, CAV3, CACNG1, HSPB2, USP38, UBAC1, SIX4, ART3, ASB16, PALLD, OGDH, MYOZ1, MRPS9, KCNJ11, EEPD1, LINC01996, BECN1, PLCD4,
JSRP1, HACD1, LBX1, PITX2, FUNDC2, FEM1A, AAMDC, RPP14, SGCD, GYS1, PHKG1, CLIC5, PBX1, PPP1R12B, PRKN, SCHIP1, ASB11, ADSS1, NDUFS4, MNAT1, ITIH6, TRIM72, HADHB, CHCHD4, TSTD2,
GTPBP8, ZNF784, NHLRC2, MAPK12, ZNG1B, KLHL40, MAP4K3, PCMTD1, CUEDC1, AIMP2, WNT9A, SMIM26, TAF3, VPS37A, PDHX, TMEM143, USP28, PCNT, UBE3C, CACNG6, AK3, KBTBD12, MRLN, PSMA7, KCNA7
